# fibrolamellar carcinoma

Organism: Danio rerio
Source: Alliance of Genome Resources disease annotations
Evidence codes: IEA electronic annotation

A hepatocellular carcinoma characterized microscopically by laminated fibrous layers interspersed between the tumour cells. The polygonal, deeply eosinophilic tumor cells arise in non-cirrhotic livers.

Associated genes (7):
- ca12 (carbonic anhydrase 12): marker via orthology, IEA based on CA12 (Hsa)
- prkacab (protein kinase, cAMP-dependent, catalytic, alpha, genome duplicate b): implicated via orthology, IEA based on PRKACA (Hsa)
- fgfr1a (fibroblast growth factor receptor 1a): marker via orthology, IEA based on FGFR1 (Hsa)
- ctnnb2 (catenin, beta 2): implicated via orthology, IEA based on CTNNB1 (Hsa)
- ctnnb1 (catenin beta 1): implicated via orthology, IEA based on CTNNB1 (Hsa)
- prkacaa (protein kinase, cAMP-dependent, catalytic, alpha, genome duplicate a): implicated via orthology, IEA based on PRKACA (Hsa)
- fgfr1b (fibroblast growth factor receptor 1b): marker via orthology, IEA based on FGFR1 (Hsa)

Identifier: DOID:5015
Synonyms: fibrolamellar hepatocellular carcinoma; fibrolamellar variant of hepatocellular carcinoma; hepatocellular carcinoma (fibrolamellar variant); oncocytic hepatocellular tumor
Parent terms: is a hepatocellular carcinoma
